Organism: Homo sapiens
Source: DIANA-TarBase v9 (part 1 of 3)

Genes raised by the microRNA, by Western Blot (2):
ALPL, RUNX2

Targets supported by CLASH (2):
NREP, RSL24D1

Targets supported by CLASH, HITS-CLIP (1):
- IFIH1 (interferon induced with helicase C domain 1)

Targets supported by CLASH, HITS-CLIP, PAR-CLIP (1):
- KIAA1671 (KIAA1671)

Targets supported by CLASH, HITS-CLIP, PAR-CLIP, qCLASH (1):
CBX6

Targets supported by CLASH, HITS-CLIP, PAR-CLIP, qCLASH, sRNA-Seq (2):
CLTC, ZFP36L1

Targets supported by Chimeric fragments (10):
- B3GNT5 (UDP-GlcNAc:betaGal beta-1,3-N-acetylglucosaminyltransferase 5)
- RPS4X (ribosomal protein S4 X-linked)
- TSPYL1 (TSPY like 1)
- RPS14 (ribosomal protein S14)
- KCNJ2 (potassium inwardly rectifying channel subfamily J member 2)
- DERL1 (derlin 1)
- ZNF585A (zinc finger protein 585A)
- FAM107B (family with sequence similarity 107 member B)
- NDUFS2 (NADH:ubiquinone oxidoreductase core subunit S2)
- LACTB2 (lactamase beta 2)

Targets supported by Chimeric fragments, HITS-CLIP (11):
- ANKRD50 (ankyrin repeat domain 50)
- AUTS2 (activator of transcription and developmental regulator AUTS2)
- MBTPS2 (membrane bound transcription factor peptidase, site 2)
- NUDT19 (nudix hydrolase 19)
- PMAIP1 (phorbol-12-myristate-13-acetate-induced protein 1)
- TPCN1 (two pore segment channel 1)
- VPS36 (vacuolar protein sorting 36 homolog)
- WASF1 (WASP family member 1)
- XIAP (X-linked inhibitor of apoptosis)
- ZBTB18 (zinc finger and BTB domain containing 18)
- ZNF134 (zinc finger protein 134)

Targets supported by Chimeric fragments, HITS-CLIP, Luciferase Reporter Assay, PAR-CLIP (2):
CCND2, DUSP2

Targets supported by Chimeric fragments, HITS-CLIP, Luciferase Reporter Assay, PAR-CLIP, Western Blot, qCLASH, sRNA-Seq (1):
- MCL1 (MCL1 apoptosis regulator, BCL2 family member)

Targets supported by Chimeric fragments, HITS-CLIP, PAR-CLIP (20):
- AMMECR1L (AMMECR1 like)
- BCOR (BCL6 corepressor)
- CACUL1 (CDK2 associated cullin domain 1)
- CBX2 (chromobox 2)
- CMTM6 (CKLF like MARVEL transmembrane domain containing 6)
- FRS2 (fibroblast growth factor receptor substrate 2)
- GTF2A1 (general transcription factor IIA subunit 1)
- KCTD15 (potassium channel tetramerization domain containing 15)
- KDM6B (lysine demethylase 6B)
- LIG4 (DNA ligase 4)
- PIK3R1 (phosphoinositide-3-kinase regulatory subunit 1)
- PLAGL2 (PLAG1 like zinc finger 2)
- PRDM4 (PR/SET domain 4)
- QSER1 (glutamine and serine rich 1)
- RBM12B (RNA binding motif protein 12B)
- SMAP1 (small ArfGAP 1)
- SNIP1 (Smad nuclear interacting protein 1)
- UBE4A (ubiquitination factor E4A)
- ZKSCAN1 (zinc finger with KRAB and SCAN domains 1)
- ZNF267 (zinc finger protein 267)

Targets supported by Chimeric fragments, HITS-CLIP, PAR-CLIP, qCLASH (21):
- ARF6 (ARF GTPase 6)
- ARL5B (ARF like GTPase 5B)
- C2orf68 (chromosome 2 open reading frame 68)
- CCNT2 (cyclin T2)
- CEP76 (centrosomal protein 76)
- CLEC2D (C-type lectin domain family 2 member D)
- HMGA2 (high mobility group AT-hook 2)
- KLHL42 (kelch like family member 42)
- LYSMD1 (LysM domain containing 1)
- MDM2 (MDM2 proto-oncogene)
- MED28 (mediator complex subunit 28)
- PRKAB2 (protein kinase AMP-activated non-catalytic subunit beta 2)
- REL (REL proto-oncogene, NF-kB subunit)
- RNF139 (ring finger protein 139)
- TRIM44 (TRIM family member 44)
- TUBB2A (tubulin beta 2A class IIa)
- USP31 (ubiquitin specific peptidase 31)
- ZBTB10 (zinc finger and BTB domain containing 10)
- ZFP91 (ZFP91 zinc finger protein, atypical E3 ubiquitin ligase)
- ZNF460 (zinc finger protein 460)
- ZNF608 (zinc finger protein 608)

Targets supported by Chimeric fragments, HITS-CLIP, PAR-CLIP, qCLASH, sRNA-Seq (12):
CCNA2, CDC23, DHX8, EEF2, FEM1B, HNRNPA1, MMADHC, NRAS, PPP1R15B, RTL6, SH3GLB1, VTA1

Targets supported by Chimeric fragments, HITS-CLIP, PAR-CLIP, sRNA-Seq (3):
ADSS2 BNIP2 MORF4L2

Targets supported by Chimeric fragments, HITS-CLIP, qCLASH (2):
ARFGEF2, UHMK1

Targets supported by Chimeric fragments, HITS-CLIP, qCLASH, sRNA-Seq (1):
- PPP1CB (protein phosphatase 1 catalytic subunit beta)

Targets supported by Chimeric fragments, HITS-CLIP, sRNA-Seq (6):
- CDCA7L (cell division cycle associated 7 like)
- CNBP (CCHC-type zinc finger nucleic acid binding protein)
- SEPTIN2 (septin 2)
- PTPRF (protein tyrosine phosphatase receptor type F)
- MRPL17 (mitochondrial ribosomal protein L17)
- YTHDF2 (YTH N6-methyladenosine RNA binding protein F2)

Targets supported by Chimeric fragments, PAR-CLIP (4):
ELK4 ZFHX4 REST ZMAT3

Targets supported by Chimeric fragments, PAR-CLIP, qCLASH, sRNA-Seq (1):
ARHGAP11A

Targets supported by Chimeric fragments, PAR-CLIP, sRNA-Seq (1):
MORF4L1

Targets supported by Chimeric fragments, qCLASH (2):
ASXL1, LCORL

Targets supported by HITS-CLIP (3245):
A2M, A4GALT, AAK1, AASDHPPT, ABAT, ABCA1, ABCA10, ABCA9, ABCB1, ABCB11, ABCB7, ABCB8, ABCB9, ABCC1, ABCC10, ABCF2-H2BK1, ABHD14A-ACY1, ABHD16A, ABHD17B, ABHD2, ABHD3, ABI1, ABR, AC025283.2, AC104389.5,
AC132217.2, ACAD11, ACAP3, ACBD3, ACKR1, ACO1, ACOT11, ACP3, ACSBG1, ACSF3, ACSL1, ACSL4, ACSL5, ACSL6, ACTN2, ACTR1B, ACTR3B, ACTR5, ACTR6, ACVR1, ACVR1B, ACVR1C, ADAM17, ADAM22, ADAM23,
ADAMTS1, ADAMTS15, ADAMTS16, ADAMTS19, ADAMTS4, ADAMTS6, ADAMTS7, ADAMTS8, ADCK1, ADCK5, ADCY1, ADCY2, ADCY5, ADD3, ADGRB1, ADGRB2, ADGRB3, ADGRE2, ADGRF5, ADGRG6, ADGRL3, ADGRV1, ADHFE1, ADIPOR2, ADM,
ADO, ADORA2B, ADPGK, ADPRH, ADRB1, AFAP1, AFAP1L2, AFF1, AFF2, AFP, AFTPH, AGA, AGAP2, AGGF1, AGO4, AGPAT1, AGPAT3, AGPAT5, AGT, AHCYL2, AHI1, AIFM3, AKAP11, AKAP13, AKAP6,
AKAP8L, AKAP9, AKTIP, AL590560.2, ALDH16A1, ALDH1A1, ALDH1L1, ALDH3B2, ALDOC, ALG10, ALG12, ALG9, ALK, ALKBH6, AMER2, AMIGO1, AMOT, AMPD2, AMPH, AMY2B, ANAPC10, ANAPC16, ANAPC4, ANGEL1, ANK1,
ANK2, ANK3, ANKFY1, ANKIB1, ANKMY2, ANKRD1, ANKRD16, ANKRD24, ANKRD26, ANKRD34C, ANKRD39, ANKRD44, ANKRD49, ANKRD63, ANKRD9, ANKZF1, ANO10, ANO4, ANOS1, ANPEP, AOC3, AOPEP, AP1G1, AP2A2, AP3M2,
AP3S2, AP4B1, AP5B1, AP5M1, APAF1, APBA1, APBA2, APBB2, APBB3, APC2, APCDD1, APEX2, APH1B, APLF, APLNR, APLP1, APOE, APPL1, APPL2, AQP4, ARAP2, ARFGAP3, ARFIP1, ARHGAP1, ARHGAP11A-SCG5,
ARHGAP12, ARHGAP19-SLIT1, ARHGAP26, ARHGAP32, ARHGAP35, ARHGAP39, ARHGAP42, ARHGAP44, ARHGAP5, ARHGAP8, ARHGEF1, ARHGEF10, ARHGEF11, ARHGEF18, ARHGEF25, ARHGEF28, ARHGEF39, ARHGEF4, ARHGEF6, ARID1A, ARID1B, ARID4A, ARK2C, ARK2N, ARL1,
ARL13B, ARL15, ARL3, ARL5A, ARL6IP6, ARMC1, ARMC8, ARMC9, ARMCX1, ARMCX5, ARMCX5-GPRASP2, ARNT2, ARPIN-AP3S2, ARSA, ARSB, ARSK, ARVCF, ASAP1, ASB1, ASB7, ASCC1, ASCC2, ASCC3, ASF1A, ASH2L,
ASIC2, ASIC4, ASPNAT, ASPSCR1, ASRGL1, ASTE1, ASTN1, ASXL2, ATAD1, ATF2, ATF3, ATF7IP, ATG2B, ATG4B, ATG5, ATG7, ATL2, ATMIN, ATP10A, ATP10D, ATP13A2, ATP1A2, ATP1A3, ATP1B4, ATP2B2,
ATP2B3, ATP2C2, ATP6V0A1, ATP6V1A, ATP6V1C1, ATP6V1G2, ATP6V1G2-DDX39B, ATP7B, ATP8A1, ATP8A2, ATP8B2, ATP8B3, ATP9A, ATRIP, ATRNL1, ATXN7, AVL9, AZGP1, B3GALNT1, B4GALT5, B4GAT1, BAALC, BACH2, BAG5, BAK1,
BANP, BAZ1A, BAZ2B, BBIP1, BBS1, BBS12, BBS2, BCAM, BCAR3, BCAS1, BCAT2, BCHE, BCL10, BCL2L2, BCL9, BDH1, BDKRB2, BEND5, BEX1, BGN, BICRAL, BID, BIRC2, BIRC3, BIVM-ERCC5,
BLACAT1, BLOC1S5-TXNDC5, BLTP1, BLTP3B, BMAL1, BMERB1, BMP2K, BMP4, BMP7, BMPER, BMPR2, BOC, BORA, BRAF, BRINP2, BROX, BRPF3, BRWD1, BSN, BTAF1, BTBD19, BTBD8, BTG1, C11orf16, C11orf87,
C16orf46, C1orf122, C1orf216, C1orf50, C1orf74, C1QA, C1QC, C1QL2, C1QL3, C1QTNF4, C2CD2L, C3orf80, C4A, C4B, C4orf46, C5orf22, C6orf132, C8orf44-SGK3, C9orf72, CA12, CA2, CA6, CABLES1, CACNA1A, CACNA1B,
CACNA1C, CACNA1D, CACNA1G, CACNA1H, CACNA2D1, CACNA2D2, CACNB4, CACNG4, CADM2, CADM3, CADM4, CADPS, CAMK1D, CAMK1G, CAMK4, CAMKK2, CAMKMT, CAMKV, CAP2, CAPN11, CAPN5, CAPRIN2, CARD19, CARNS1, CARS1,
CARTPT, CASD1, CASKIN1, CASTOR2, CAT, CAVIN3, CAVIN4, CBFA2T2, CBFA2T3, CBLB, CCDC112, CCDC126, CCDC127, CCDC134, CCDC146, CCDC184, CCDC186, CCDC25, CCDC32, CCDC50, CCDC71L, CCDC90B, CCDC92B, CCDC97, CCK,
CCN3, CCNE2, CCNI2, CCNJ, CCNY, CCP110, CCSER1, CCSER2, CD14, CD200, CD274, CD36, CD68, CD69, CD93, CDADC1, CDC14C, CDC40, CDC42SE2, CDC5L, CDC73, CDCP1, CDH1, CDH10, CDH11,
CDH20, CDH4, CDH5, CDH6, CDH8, CDK12, CDK17, CDK18, CDK19, CDK5R2, CDKL2, CDKL5, CDON, CDT1, CDYL2, CEACAM6, CEBPG, CECR2, CEL, CELA2A, CELA3A, CELA3B, CELF2, CELF5, CELSR3,
CEMIP, CENPC, CENPL, CENPS-CORT, CEP162, CEP170, CEP250, CEP290, CEP295, CEP41, CEP43, CEP85, CEP97, CERS5, CERT1, CES4A, CFAP20, CFAP263, CFAP43, CFAP91, CFB, CGN, CHD5, CHD6, CHD7,
CHDH, CHL1, CHML, CHPT1, CHRDL1, CHRM1, CHRM2, CHRM3, CHRNB1, CHRNB2, CHST10, CHST11, CHST12, CHST2, CHST5, CHST6, CHST7, CHST8, CIAO1, CIAO3, CILK1, CIPC, CISD1, CISD2, CISH,
CITED1, CLASP1, CLASP2, CLCN4, CLCN7, CLDN3, CLDN5, CLDN7, CLEC2B, CLGN, CLK1, CLMP, CLN3, CLPB, CLSTN2, CLVS2, CMC4, CMIP, CMYA5, CNDP1, CNKSR2, CNOT12, CNOT3, CNOT6L, CNR1,
CNST, CNTFR, CNTN1, CNTN2, CNTN3, CNTNAP4, CNTNAP5, COBLL1, COCH, COG5, COG7, COL13A1, COL15A1, COL16A1, COL21A1, COL24A1, COL26A1, COL27A1, COL2A1, COL4A4, COL4A6, COL6A2, COL6A3, COL8A1, COLEC12,
COP1, COQ10B, COQ6, CORO1A, CORO2B, CORO7, CORO7-PAM16, CORT, COX11, COX15, COX4I2, CPA1, CPAP, CPEB1, CPED1, CPLANE1, CPLX2, CPM, CPNE3, CPNE5, CPNE8, CR1, CRACD, CRBN, CRCP,
CREB5, CREBL2, CRHR1, CRHR2, CRIPT, CRISPLD1, CRISPLD2, CRLF3, CROT, CRTC2, CRYBG3, CRYM, CSF3, CSGALNACT1, CSK, CSMD1, CSMD3, CSNK1G1, CSNK1G3, CSNK2B, CSPP1, CSRNP3, CSTF1, CTCF, CTDP1,
CTDSPL, CTNNA2, CTNND2, CTSF, CTSO, CTSS, CTTNBP2NL, CTU2, CUBN, CUX2, CWF19L2, CX3CL1, CXADR, CXCL12, CXXC5, CYBC1, CYBRD1, CYP1A1, CYP1B1, CYP26B1, CYP46A1, CYP7B1, CYRIA, CYTH3, CZIB,
DAAM1, DAAM2, DAB2IP, DACH1, DAGLA, DAGLB, DAPK1, DARS2, DCAF10, DCAF15, DCAF17, DCAF4, DCBLD1, DCHS1, DCLK2, DCP1B, DCUN1D1, DCUN1D3, DCX, DDIAS, DDIT3, DDR2, DDX19B, DDX20, DDX39B,
DDX50, DDX60, DDX60L, DEF6, DEGS2, DENND2C, DENND4A, DENND4C, DENND5B, DEPDC1, DEPTOR, DESI1, DGKA, DGKG, DGKI, DGKZ, DGLUCY, DGUOK, DHRS13, DHRS2, DHRS3, DHRS4, DHRS4L2, DHRS7, DHX29,
DHX35, DHX37, DHX57, DHX58, DIP2A, DIPK1A, DIPK1B, DIRAS1, DIS3, DIS3L2, DKK1, DLC1, DLG2, DLG3, DLGAP1, DLGAP2, DLGAP4, DLX5, DMXL2, DNA2, DNAAF9, DNAH5, DNAH7, DNAJB14, DNAJB5,
DNAJB9, DNAJC1, DNAJC13, DNAJC14, DNAJC15, DNAJC16, DNAJC6, DNASE1L1, DNER, DNM1, DNMBP, DNPEP, DNTTIP2, DOCK1, DOCK10, DOCK11, DOCK3, DOCK4, DOCK5, DOK5, DOLK, DOP1A, DOP1B, DPAGT1, DPH7,
DPP3, DPP6, DPP9, DPY19L4, DPYD, DPYSL5, DQX1, DRG2, DRP2, DSC2, DSCAML1, DSCC1, DSEL, DSP, DSTYK, DTD1, DTD2, DTNA, DTWD1, DTX4, DUS4L, DUSP10, DUSP22, DYM, DYNC1LI1,
DYNC2H1, DYRK1B, DZIP3, E2F2, E2F3, E4F1, EARS2, EBF1, ECE2, ECEL1, ECM1, EDEM1, EDEM2, EDEM3, EDN1, EDNRB, EEA1, EEF1AKMT2, EEF1AKMT3, EEF1AKMT4-ECE2, EEF2K, EEIG1, EFCAB11, EFCAB14, EFHD2,
EFL1, EFNA2, EFNA3, EFNA5, EFNB3, EGFL7, EGR3, EHBP1, EHD3, EHD4, EHF, EIF1AY, EIF2B2, EIF2B3, EIF4ENIF1, EIF5A2, EIPR1, ELAVL2, ELFN1, ELMOD2, ELN, ELOVL2, ELOVL4, ELOVL6, ELP5,
EME2, EMILIN2, EMILIN3, EML1, EML4, EML5, EMSY, ENDOD1, ENDOG, ENDOV, ENHO, ENOSF1, ENPP1, ENPP2, ENPP4, ENPP5, ENSG00000125695, ENSG00000167807, ENSG00000173366, ENSG00000198211, ENSG00000203546, ENSG00000244255, ENSG00000250349, ENSG00000250424, ENSG00000255330,
ENSG00000256206, ENSG00000256349, ENSG00000256861, ENSG00000257921, ENSG00000258465, ENSG00000258529, ENSG00000258653, ENSG00000259522, ENSG00000260007, ENSG00000260092, ENSG00000260170, ENSG00000260272, ENSG00000260537, ENSG00000260643, ENSG00000260836, ENSG00000261147, ENSG00000261582, ENSG00000261832, ENSG00000261915, ENSG00000262302, ENSG00000262526, ENSG00000263020, ENSG00000264058, ENSG00000264324, ENSG00000267168,
ENSG00000267561, ENSG00000268083, ENSG00000268279, ENSG00000268643, ENSG00000268797, ENSG00000269242, ENSG00000271949, ENSG00000272617, ENSG00000272916, ENSG00000273217, ENSG00000281938, ENSG00000282034, ENSG00000282218, ENSG00000283228, ENSG00000283580, ENSG00000283761, ENSG00000284512, ENSG00000284776, ENSG00000284820, ENSG00000284952, ENSG00000285218, ENSG00000285238, ENSG00000285245, ENSG00000285330, ENSG00000285505,
ENSG00000285542, ENSG00000285547, ENSG00000285589, ENSG00000285713, ENSG00000285791, ENSG00000285827, ENSG00000285854, ENSG00000285932, ENSG00000285982, ENSG00000285991, ENSG00000286165, ENSG00000286185, ENSG00000286231, ENSG00000286235, ENSG00000287725, ENSG00000287856, ENSG00000288258, ENSG00000288550, ENSG00000288637, ENSG00000288640, ENSG00000288643, ENSG00000288674, ENSG00000288683, ENSG00000288684, ENSG00000288698,
ENSG00000288699, ENSG00000288710, ENSG00000288721, ENSG00000288725, ENSG00000289685, ENSG00000289690, ENSG00000289694, ENSG00000289695, ENSG00000289697, ENSG00000289700, ENSG00000289720, ENSG00000290146, ENSG00000290315, ENTPD6, ENTREP3, EOMES, EP400, EPB41, EPB41L3, EPB41L4A, EPB41L4B, EPC1, EPCAM, EPHA3, EPHA4,
EPHA5, EPHA6, EPHA7, EPHB1, EPHB6, EPHX4, EPM2AIP1, EPN3, EPS15, EPS8, ERBB3, ERC1, ERC2, ERCC5, ESCO1, ESR1, ESRP1, ESRRG, ETFDH, ETNK2, ETV1, ETV5, EVI5, EVL, EXO1,
EXOC1, EXOC2, EXOC8, EXOSC6, EXPH5, EXTL2, EXTL3, F13A1, FAAH, FAAP24, FABP7, FAHD2A, FAHD2B, FAM107A, FAM120C, FAM124A, FAM135A, FAM135B, FAM149B1, FAM153A, FAM163A, FAM169A, FAM171B, FAM193A, FAM193B,
FAM199X, FAM217B, FAM219B, FAM220A, FAM222B, FAM241B, FAM3C, FAM50B, FAM53B, FAM8A1, FASTKD5, FAT3, FAT4, FAXC, FAXDC2, FBH1, FBLL1, FBLN2, FBP1, FBXL12, FBXL14, FBXL16, FBXL17, FBXL7, FBXO11,
FBXO16, FBXO2, FBXO30, FBXO32, FBXO33, FBXO38, FBXO40, FBXO42, FBXO45, FBXW11, FBXW9, FCHO1, FCHO2, FCHSD2, FDFT1, FEM1A, FEM1C, FGF1, FGF20, FGF9, FGFBP3, FGFR1, FGFR3, FHIP1A, FHIP2B,
FHL1, FHOD3, FITM2, FJX1, FKBP15, FKBP1B, FKBP1C, FLCN, FLRT1, FLRT2, FLRT3, FLT1, FLVCR1, FLYWCH1, FMN1, FN3K, FNBP4, FNDC1, FNDC3A, FNDC3B, FNDC5, FNIP2, FOCAD, FOLH1, FOS,
FOXA1, FOXC1, FOXC2, FOXJ3, FOXN2, FOXN3, FOXO3B, FOXP2, FOXRED1, FOXRED2, FPGT-TNNI3K, FREM3, FRMD4A, FRMD6, FRRS1L, FRY, FSTL5, FUT9, FXYD6, FXYD6-FXYD2, FYCO1, FYN, FZD10, FZD3, FZD4,
FZR1, G2E3, GAA, GAB1, GABBR2, GABRA1, GABRA2, GABRA4, GABRB1, GABRB2, GABRB3, GABRG2, GAD1, GAD2, GADD45A, GAL3ST3, GALNS, GALNT10, GALNT11, GALNT13, GALNT17, GALNT3, GALNT8, GALNT9, GAP43,
GARNL3, GAS7, GATA2, GATAD1, GATAD2B, GATB, GATC, GCC2, GCH1, GCNT4, GCOM1, GDA, GDAP1, GDAP1L1, GDF11, GEM, GEMIN2, GET1, GET1-SH3BGR, GFOD1, GFRA1, GGA2, GGCX, GGT1, GGT5,
GHDC, GID8, GIGYF2, GIMAP1, GIMAP1-GIMAP5, GIMAP4, GIMAP5, GIMAP8, GJB2, GJC1, GJD2, GKAP1, GLCCI1, GLCE, GLDN, GLG1, GLI2, GLI3, GLMP, GLRA3, GLUD2, GM2A, GMCL1, GMPPA, GNA14,
GNAI1, GNAO1, GNAQ, GNL1, GNL3L, GNPDA2, GNPTAB, GOLPH3L, GOLT1B, GORAB, GP2, GPATCH8, GPBP1L1, GPC4, GPD1, GPD1L, GPHN, GPHRB, GPM6A, GPR146, GPR150, GPR153, GPR155, GPR158, GPR162,
GPR17, GPR176, GPR19, GPR26, GPR3, GPR37L1, GPR6, GPRASP1, GPRASP2, GPRASP3, GPRC5B, GPRIN1, GPSM1, GPX3, GRAMD1A, GRAMD2B, GREB1, GREB1L, GRHL1, GRIA3, GRID1, GRIK3, GRIK4, GRIN1, GRIN2B,
GRIN2D, GRK4, GRM1, GRM2, GRM3, GRM5, GRM7, GRM8, GSKIP, GSPT2, GTF2B, GTF2F2, GTF2H1, GUCY1B1, GYG1, H1-1, H1-4, H2AC4, H2AC6, H2BC12L, H2BC21, H2BC5, H2BC6, H2BC9, H3C1,
H3C11, H3C2, H3C3, H3C4, H3C7, H3C8, H4C1, H4C11, H4C12, H4C5, H4C9, H6PD, HAPLN3, HAS2, HASPIN, HBB, HCFC2, HCN1, HCN2, HCRTR2, HDAC5, HDGFL2, HECA, HECW1, HECW2,
HEPACAM, HEPH, HERC1, HERC3, HERPUD2, HES1, HES5, HES6, HEXD, HGF, HHAT, HHATL, HHEX, HHLA2, HIF1AN, HIP1R, HIVEP1, HLA-B, HLA-DPB1, HLA-DQB2, HLA-DRB1, HLA-DRB5, HLA-E, HLF, HMBOX1,
HMCN2, HMGCLL1, HMGCS2, HNRNPLL, HOOK1, HOXB13, HOXC11, HOXC13, HPS6, HPX, HRH2, HS3ST5, HSBP1L1, HSD11B1, HSD17B12, HSF4, HSPA14, HSPA1A, HSPA2, HSPA4L, HSPB6, HSPE1-MOB4, HTR5A, HYOU1, IBTK,
ICAM5, ID4, IDE, IDH2, IER5, IFI16, IFI27, IFIT1, IFT140, IFT172, IFT22, IFT52, IFT54, IFT70B, IFT80, IGF2, IGFALS, IGFBP5, IGSF11, IGSF3, IGSF8, IGSF9B, IHO1, IKBKB, IKBKE,
IKZF1, IKZF3, IL17RA, IL17RB, IL17RC, IL34, IL6, IL6R, IL6ST, IMMP2L, IMPA1, INAVA, INPP4A, INPP5A, INPP5D, INPP5F, INPP5K, INS-IGF2, INSIG2, INSM1, INSYN1, INTS12, INTS15, INTS6L, INTS8,
IPCEF1, IPMK, IPO11, IPO13, IQCB1, IQGAP2, IQUB, IRF3, ISL1, ISY1-RAB43, ISYNA1, ITCH, ITFG1, ITGA7, ITGA9, ITGAE, ITGB2, ITGB8, ITIH3, ITIH5, ITM2B, ITPK1, ITPKB, ITPKC, ITPR2,
ITSN1, ITSN2, IVD, IVNS1ABP, JADE1, JAKMIP2, JDP2, JUND, KALRN, KANK1, KANSL1, KANSL2, KAT2B, KAT6B, KAT7, KATNA1, KATNB1, KBTBD11-OT1, KBTBD4, KBTBD6, KBTBD8, KCNA3, KCNA6, KCNAB2, KCNC2,
KCND3, KCNH1, KCNIP4, KCNK17, KCNK5, KCNMA1, KCNN3, KCNQ2, KCNQ5, KCNS1, KCNT1, KCNV1, KCTD10, KCTD11, KCTD16, KCTD6, KCTD8, KDF1, KDM3A, KDM4A, KDM4B, KDR, KDSR, KEAP1, KHK,
KIAA0232, KIAA0319L, KIAA0408, KIAA0513, KIAA0825, KIAA1549L, KIF13B, KIF14, KIF16B, KIF18A, KIF1A, KIF20B, KIF21A, KIF21B, KIF25, KIF26A, KIF2A, KIF3C, KIF5C, KIFAP3, KIRREL3, KIT, KLC4, KLF11, KLF12,
KLF3, KLF7, KLF9, KLHDC1, KLHDC8B, KLHL12, KLHL15, KLHL18, KLHL24, KLHL29, KLHL3, KLHL36, KLHL4, KMT2C, KMT5A, KNDC1, KNL1, KPNA5, KRT1, KSR2, KYAT3, L2HGDH, L3MBTL2, LACTB, LAMA1,
LAMA2, LAMP5, LANCL2, LANCL3, LARGE2, LARP1B, LARP6, LARS2, LATS1, LCMT2, LCP2, LDB3, LDLRAD4, LEMD3, LEPR, LGI2, LGMN, LHFPL4, LHFPL6, LIFR, LIMD2, LINC02210-CRHR1, LINGO2, LIPA, LIPG,
LIPT1, LIX1L, LLGL1, LLGL2, LMBRD2, LMF1, LMNTD2, LMTK1, LNPEP, LNPK, LOC128031835, LOC128071545, LOC128092246, LOC128125816, LONP2, LONRF1, LONRF2, LONRF3, LOXL3, LOXL4, LPAR1, LPAR5, LPCAT1, LPCAT2, LPCAT3,
LPGAT1, LPIN1, LPP, LRATD2, LRCH1, LRFN2, LRIF1, LRP12, LRP1B, LRP4, LRP8, LRRC14, LRRC41, LRRC47, LRRC49, LRRC7, LRRC75B, LRRC8B, LRRK2, LRRN1, LRRN2, LRTM2, LSG1, LSS, LTB4R,
LTBP1, LTBP2, LUM, LUZP1, LY75-CD302, LYPD5, LYST, LZTR1, M1AP, MAB21L1, MAD2L1, MAFB, MAG, MAGED1, MAGEE1, MAGEF1, MAGI1, MAGI2, MAL, MAML3, MAMLD1, MAN1A2, MAN1C1, MAN2A1, MAN2A2,
MAN2B1, MANEAL, MANSC1, MAOA, MAP1A, MAP2, MAP2K5, MAP3K11, MAP3K12, MAP3K2, MAP3K21, MAP3K7, MAP4K2, MAP4K3, MAP6, MAP7D2, MAPK14, MAPK4, MAPK7, MAPK8, MAPK8IP1, MAPK8IP2, MAPK8IP3, MAPKBP1, MAPRE3,
MAPT, MARCHF1, MARCHF5, MARF1, MAST4, MATN3, MAVS, MBD5, MBOAT1, MBOAT2, MBTD1, MCM8, MCPH1, MCTP1, MDGA2, MDM4, MDN1, ME1, ME2, MECOM, MED12L, MED14, MED18, MED29, MED7,
MEF2C, MEF2D, MEGF10, MEGF11, MEIS1, METTL2A, METTL2B, METTL3, METTL8, MFSD1, MFSD8, MGA, MGAT2, MGAT3, MGAT4A, MGAT5B, MGME1, MIA3, MICAL2, MICALL1, MICOS10-NBL1, MICU3, MIDN, MIEF1, MINAR1,
MIPEP, MISO1, MITF, MKKS, MKLN1, MKNK1, MLC1, MLIP, MLLT10, MLLT11, MLPH, MMAA, MMAB, MMACHC, MMD2, MMP17, MMUT, MNS1, MOBP, MOCS3, MOGAT3, MON1B, MON2, MORN1, MOXD1,
MPC2, MPEG1, MPHOSPH8, MPHOSPH9, MPO, MPPE1, MPPED1, MPZL3, MRNIP, MROH1, MRPL23, MRPL50, MRPL57, MRPS5, MRTFB, MSANTD3-TMEFF1, MSANTD4, MSL2, MTA1, MTA3, MTCL3, MTF2, MTFMT, MTHFR, MTIF2,
MTM1, MTMR3, MTMR6, MTMR9, MTSS1, MTX3, MUL1, MVB12B, MVD, MXD1, MXI1, MXRA5, MYB, MYBPC3, MYCL, MYEF2, MYL2, MYLK, MYNN, MYO15B, MYO18B, MYO1B, MYO1F, MYO5B, MYO6,
MYO9A, MYO9B, MYOM1, MYOM2, MYOZ2, MYRF, MYRIP, MYSM1, MYZAP, N4BP2, NAA15, NAA16, NAA25, NAA30, NAA60, NAALAD2, NAGA, NALCN, NALF1, NANOS1, NAP1L2, NAP1L3, NAPB, NAT9, NBEAL2,
NBPF19, NCALD, NCAM1, NCAM2, NCAN, NCAPD3, NCAPG, NCBP2AS2, NCBP3, NCKAP5, NCOA1, NCOA2, NCOA5, NDN, NDRG2, NDST2, NDUFA6, NDUFAF7, NECAB1, NEDD1, NEDD4L, NEFL, NEFM, NEGR1, NEK11,
NEK8, NELL1, NELL2, NEMF, NEMP2, NETO1, NEU1, NEXMIF, NFASC, NFE2L3, NFKBIE, NFXL1, NFYB, NFYC, NGF, NHLH2, NHSL2, NIN, NINL, NIPA1, NIPAL3, NKAPL, NKD2, NKTR, NLGN1,
NLGN3, NLK, NLN, NMD3, NME1-NME2, NME6, NME7, NMI, NMNAT2, NMT2, NOL4, NOS1AP, NPAT, NPC1, NPEPL1, NR2E1, NR2F6, NR3C2, NR4A2, NR4A3, NRBP2, NRCAM, NRGN, NRM, NRP1,
NRXN1, NRXN2, NRXN3, NSD3, NSF, NSG1, NSMAF, NSMCE4A, NSUN3, NSUN6, NT5C3A, NT5DC3, NTM, NTN4, NTPCR, NTRK2, NUDT11, NUDT12, NUDT18, NUDT7, NUFIP1, NUP133, NUP43, NUP62CL, NUPR1,
NVL, NWD2, NXPE3, NXPH2, NXPH4, NXT2, NYAP1, NYAP2, NYNRIN, OBI1, OCLN, ODR4, OGFOD1, OIT3, OLFM2, OLFM3, OLFML1, ONECUT2, OPA1, OPALIN, OPCML, OPLAH, OR2M3, ORAI2, ORC4,
ORC5, OSBPL11, OSBPL6, OSBPL8, OSMR, OSTF1, OTUB2, OTUD7A, OTUD7B, OTULINL, OXSM, P2RX5-TAX1BP3, P2RX7, P3R3URF-PIK3R3, P4HTM, PACRGL, PAGR1, PAK1, PAK1IP1, PAK6, PALS1, PALS2, PAQR3, PAQR8, PARG,
PARP8, PARS2, PATJ, PAX9, PAXBP1, PBX2, PCDH1, PCDH11X, PCDH17, PCDH18, PCDH19, PCDH7, PCDH8, PCDHA1, PCDHA10, PCDHA11, PCDHA12, PCDHA13, PCDHA2, PCDHA3, PCDHA4, PCDHA5, PCDHA6, PCDHA7, PCDHA8,
PCDHA9, PCDHAC1, PCDHAC2, PCDHB11, PCDHB13, PCDHB14, PCDHB2, PCDHB4, PCDHB9, PCDHGA1, PCDHGA10, PCDHGA11, PCDHGA12, PCDHGA2, PCDHGA3, PCDHGA4, PCDHGA5, PCDHGA6, PCDHGA7, PCDHGA8, PCDHGA9, PCDHGB1, PCDHGB2, PCDHGB3, PCDHGB4,
PCDHGB5, PCDHGB6, PCDHGB7, PCDHGC3, PCDHGC4, PCDHGC5, PCED1A, PCF11, PCGF3, PCGF5, PCIF1, PCK2, PCLO, PCMTD2, PCNX1, PCNX2, PCNX4, PCSK2, PCTP, PCYOX1, PDCD11, PDCD7, PDE10A, PDE1B, PDE1C,
PDE3B, PDE7A, PDE7B, PDE8A, PDE8B, PDGFC, PDGFRB, PDK1, PDK3, PDPK1, PDPN, PDRG1, PDS5B, PDZD2, PDZD7, PDZRN3, PEAK1, PEAR1, PEG3, PELI1, PELI3, PEPD, PEX1, PEX13, PEX19,
PEX5, PEX5L, PEX6, PGAP6, PGBD1, PGBD5, PGM2L1, PGM5, PGP, PGR, PHACTR1, PHAF1, PHC3, PHEX, PHF3, PHF6, PHIP, PHKG2, PHLDB1, PHLPP2, PHTF2, PHYHIPL, PI15, PI4K2A, PI4K2B,
PIAS1, PIAS3, PIEZO2, PIGB, PIGN, PIGQ, PIK3AP1, PIK3C2B, PIK3CB, PIK3IP1, PIK3R4, PIM1, PINX1, PIP4K2B, PIP4P2, PIP5K1B, PITPNC1, PITPNM3, PKDCC, PKIA, PLA2G12A, PLA2G15, PLA2G4C, PLA2G4F, PLAAT3,
PLAT, PLBD2, PLCB1, PLCG1, PLCL1, PLD2, PLEK2, PLEKHA1, PLEKHA3, PLEKHB1, PLEKHG1, PLEKHH3, PLEKHM2, PLK4, PLP1, PLPP1, PLPP4, PLPP5, PLPP6, PLPPR4, PLSCR3, PLSCR4, PLXNA3, PLXNA4, PLXNB3,
PML, PNMA2, PNMA8A, PNMA8C, PNPLA2, POFUT2, POGLUT2, POLE, POLH, POLL, POLR3B, POLR3E, POLR3F, POMK, POMT1, POSTN, POU3F3, POU3F4, PPFIA2, PPIG, PPM1E, PPM1F, PPM1H, PPM1K, PPM1L,
PPOX, PPP1R12B, PPP1R14C, PPP1R16B, PPP1R2, PPP1R21, PPP1R26, PPP1R3E, PPP1R3F, PPP1R9A, PPP1R9B, PPP2R2B, PPP2R3A, PPP2R5E, PPP3CB, PPP3CC, PPP4R1, PPP4R4, PPP6R2, PPT2-EGFL8, PRADC1, PRAG1, PRDM15, PRDM8, PREX1

microRNA: hsa-miR-29b-3p
